# X-linked VACTERL association

Organism: Rattus norvegicus
Source: Alliance of Genome Resources disease annotations
Evidence codes: IEA electronic annotation

A VACTERL association that has material basis in mutation in the ZIC3 gene on chromosome Xq26.3 or the FANCB gene on chromosome Xp22.2.

Associated genes (1):
- Zic3 (Zic family zinc finger 3): implicated via orthology, IEA based on ZIC3 (Hsa)

Identifier: DOID:0111766
Synonyms: VACTERL/VATER Association with Hydrocephalus; VACTERL association with hydrocephaly; VACTERL association with hydrocephaly, X-linked; VACTERL ASSOCIATION, X-LINKED, WITH OR WITHOUT HYDROCEPHALUS; VACTERL-H; VACTERL-H, X-Linked
Parent terms: is a X-linked recessive disease; is a hydrocephalus; is a VACTERL association; is a Macrocephaly
